Tubulin, C-terminal
Homo sapiens, Harmonizome dataset InterPro Predicted Protein Domain Annotations

Link: https://www.ebi.ac.uk/interpro/entry/IPR023123
Set type: protein domain
Association: protein-protein domain associations by sequence similarity to domain signatures
Measurement: association by computational motif search

Genes (21):
EHHADH, TUBA1A, TUBA1B, TUBA1C, TUBA3D, TUBA3E, TUBA4A, TUBAL3, TUBB, TUBB1, TUBB2A, TUBB2B, TUBB3, TUBB4A, TUBB4B, TUBB6, TUBB8, TUBD1, TUBE1, TUBG1, TUBG2
